# regulation of T cell differentiation in thymus (GO:0033081)

Organism: Homo sapiens
Source: miEAA, GO Annotations indirect mature

microRNAs (50):
hsa-miR-10b-5p hsa-miR-1245b-3p hsa-miR-1253 hsa-miR-1255a hsa-miR-1255b-5p hsa-miR-1272 hsa-miR-150-5p hsa-miR-17-5p hsa-miR-181a-2-3p hsa-miR-185-5p hsa-miR-186-5p hsa-miR-192-5p hsa-miR-196a-3p hsa-miR-197-3p hsa-miR-206 hsa-miR-2116-3p hsa-miR-215-5p hsa-miR-26b-5p hsa-miR-30a-3p hsa-miR-30d-3p hsa-miR-30e-3p hsa-miR-3128 hsa-miR-3156-3p hsa-miR-324-5p hsa-miR-329-5p
hsa-miR-3605-5p hsa-miR-377-3p hsa-miR-378a-3p hsa-miR-3945 hsa-miR-4253 hsa-miR-4301 hsa-miR-4455 hsa-miR-4485-3p hsa-miR-4691-5p hsa-miR-4713-5p hsa-miR-4746-5p hsa-miR-5197-3p hsa-miR-532-3p hsa-miR-574-5p hsa-miR-622 hsa-miR-629-3p hsa-miR-6509-3p hsa-miR-6770-5p hsa-miR-6792-3p hsa-miR-6807-5p hsa-miR-6862-5p hsa-miR-6867-3p hsa-miR-6867-5p hsa-miR-887-3p hsa-miR-922
